Organism: Homo sapiens
Source: Harmonizome dataset GO Cellular Component Annotations 2025
Set type: cellular component
Association: gene-cellular component associations from curated gene annotations
Measurement: association by literature curation

Genes (16):
LUC7L2, SNRNP70, SF3B1, SNRPB, U2AF2, SF3A2, PRPF39, PRPF40B, SF3A1, LUC7L, LUC7L3, SNRPG, PRPF40A, SNRPN, LSM7, DDX42

Set: prespliceosome
A spliceosomal complex that is formed by association of the 5' splice site and the branch point sequence with specific snRNPs. The prespliceosome includes many proteins in addition to those found in the bound snRNPs. Commitment to a given pair of 5' and 3' splice sites occurs at the time of prespliceosome formation. Prespliceosome complexes are not active for splicing, but are instead an early step in the assembly of a spliceosomal complex. (Gene Ontology, GO_0071010)
Link: http://amigo.geneontology.org/amigo/term/GO:0071010
